Organism: Mus musculus
Source: TFLink, small- and large-scale evidence (part 2 of 3)

Targets, continued:
Cysrt1, Rpl35a, Atg13, Aldoa, Per1, Sbno1, Pus7l, Zfp26, Acad8, Pnpla8, Enc1, Gm43720, Celsr1, Pkdcc, Adpgk, Eif2b2, Mettl8, Patj, Srcap, Ppil1, Ski, Agl, Casd1, Tasp1, Tmem62,
Fam114a2, Septin11, Arf1, Ap2a1, Vav2, Gm14137, Hsdl1, Cdc25a, Snrpd2, Eny2, Lyrm4, Sar1b, Zfp740, Krr1, Calm3, Nt5e, Eftud2, Mrpl58, Cth, Ddx23, Ddit4l, Rapgef1, Ppargc1b, Pcbp2, Stk31,
Rcan3, Srgap2, Unc119b, Ccser2, Slc7a6os, Dll1, Mpc2, Ppie, Vipas39, Adss2, Antkmt, Raph1, Ccnq, Rad51b, Amdhd2, Napa, Kif2a, Lsm3, Ajap1, Gabpa, Neurl1a, Ninj1, Ndufb5, Fam76a, Bcl10,
Nup42, Eno4, Bmp2k, Cpq, Ccdc62, Zfp275, Cep19, Pramel12, Tbc1d9, Ube3c, Arpc3, Plxna1, Vps33b, Soat1, Zfp512, Prdm4, Med7, Polr2j, Guf1, Nfib, Pknox1, Minpp1, Mocs3, Ttpal, Gm5148,
Nek2, Nnt, Trappc1, Cplx3, Mtus1, Pnma1, Scn4a, Kcnn2, Baz2b, Cdkn2b, Ccnc, Rps6ka4, 9530068E07Rik, Cndp2, Nagk, Kcnj10, Htra2, Med4, Eme2, Phf14, Ncbp2as2, Ttc4, Upf2, Xiap, Tsr3,
Pik3ip1, Atp5pf, Chmp7, Eeig1, Ipo4, Ttf2, Fam20c, Tbc1d24, Gtf2h3, Elob, Exoc7, Recql, Prpf39, Uqcrc1, Phyh, Snf8, Kdsr, Gm21738, Mrps17, Ephb2, Klc1, Ccdc186, Isg20, Fbxw5, Sec61b,
Mphosph8, Wdr11, Abraxas2, Urb2, Dxo, Lrp6, Exoc5, Dock6, Ppp2r5a, Dyrk1a, Lats2, Ppil4, Zfpm2, Ankrd10, Cldn14, Slc25a26, Eid2, Rexo5, Nr1h2, Sack1b, Usp35, Jmjd1c, Zbtb7a, Gstm1, Cmtm4,
Cog4, Uso1, Zfp653, Zfp319, Tlk2, Heatr1, Dpyd, 1700064H15Rik, Npc2, Rpl10a, Faap24, Wdsub1, Tvp23b, Commd9, Wdr73, Chpt1, Lsm10, Plcd3, Tmem216, Hexim1, Aanat, Gid8, Snx8, Aurkaip1, Ccdc73,
Hsp90aa1, Rgs19, Ube2o, Prkd3, Impact, Cyb561a3, Taok2, Zscan22, Fam117b, Mrps7, Rpl13a, Syce2, Churc1, Prim2, Cenpv, Mapkapk5, Arfip2, Adam17, Mex3c, Vps37d, Tdp1, Psmb7, Gm527, Smpd4, Prrc2a,
Hyi, Jpt2, Prdx2, Phf3, Pnkp, Htra3, Zfp593, Nemp2, Hey2, Ciao1, Mageb3, Ehbp1, Uap1l1, Zfp521, Chek2, Ankrd13c, Cad, Uros, Rrp1, Ttf1, Cybc1, Fv1, Dnal1, Parl, Rad54l2,
Fxr2, Sh3rf1, Ankrd28, Efhc1, Dlg5, Serhl, Nme7, Lss, Dynll1, Paip2, Ptpn9, Gpbp1, Cracdl, Pdf, Cblc, Slc60a2b, Eif3c, Tmem266, Oxld1, Patl1, Trpm8, Rps8, Mzt1, Gm28047, Pdcd6,
Kptn, Phactr2, Golga2, Mrpl4, Gm10720, Psma7, Sh3rf3, Rpl21, Fzd3, Abcc4, Mcrs1, Wnt7a, Emc7, Efr3b, Prrt2, 1810024B03Rik, Tle2, Adm2, Oga, Esrp2, Elf4, Crcp, Pms1, Capn2, Dnaaf5,
Cr2, Cxcl1, Wdr48, Wdr55, Zmiz2, Rbp7, B3gat3, Spryd4, Rab34, Cisd2, Gtpbp6, Mdc1, Stimate, Fam133b, Exosc8, Lars2, Zfp24, Snrpd1, Sp1, Pak1ip1, Pdk3, Mtx1, Eif4a3, Bad, Wwc1,
Tbrg4, Pnpla2, Timm17b, Rcan1, Dgcr6, Ing3, H3c2, Haus2, Abca7, Gpbp1l1, Stn1, Mesd, Utp4, H13, Blvra, Frmd6, Cd5, Rbm12b2, Tmem43, Ppm1g, Rpf2, Aldh3a2, B3galt4, Nfat5, Tbc1d14,
Taf4, Rpl15, Nup37, Stag1, Fgd1, Serinc4, Plekhh3, Rnf214, Morc2a, Ubn2, Setd2, Dph2, Kbtbd8, Psme2, Eif4g2, Pfdn4, Ccpg1, Dnajb6, Fgfr3, Ing2, Prpf38a, Mvb12a, Bod1l, Trp53bp1, Plekhj1,
Rpl37, Slc25a38, Dapk2, Tnks, Stk10, Jup, Psmd9, Pigf, Dhodh, Rragd, Rusc2, Desi2, H2bc4, Arid1a, Trim11, Flot1, Rhod, Slc16a9, Rnf39, Psmc5, Nup133, Klhdc4, Mis18a, Fam222b, Zfp383,
Plch1, Lypd3, Fhod1, Dennd4c, Wdr41, Armc8, Ube4b, Fbln2, Prepl, Tia1, Aqp12, Bcdin3d, Cdc16, Rrp8, Castor1, Troap, Gtpbp10, Cd2, Sack1f, Rps7, Lgals1, Cdc14b, Idh3g, Shoc2, Mt-Cyb,
Pcgf3, Lrtm2, Rbm39, Kcnk12, Lysmd3, Chic2, Ppp2r5b, Dcps, Atp5me, Adam10, Ndufa12, Grsf1, Trim17, Mbd4, Zeb1, Usp10, Tcl1b2, Nacc2, Inpp5k, Wdr37, Rngtt, Polr1c, Aqr, Gm9903, Dgat2,
Socs7, Fbxl19, Nktr, Rpl7a, Tmem258, Papola, Zfp106, Tm9sf4, Cdkl5, Mmaa, Mpped2, Swsap1, Egfl7, Exo5, Nfya, Cltb, Pold2, Kctd1, Det1, Ptger4, Cenpt, Smad3, Chmp5, Ddx39a, Xtbd1,
Max, Poldip2, 2310057M21Rik, Hnrnpul1, Rab5if, Akap13, Zfp579, Zdhhc4, Tex264, Prickle2, Pou5f1, Ptma, Gars1, Tent5a, Alg10, Wiz, Arhgef2, Gtpbp4, Mrpl51, Shc4, Klhl36, Mindy3, Bahd1, Blcap, Poln,
Tmcc1, Canx, Rsl1d1, Slc35e2, Nat8f4, Haus6, Arid3a, Tef, Ifit1bl2, Hacd2, Zpbp2, Rusf1, Sufu, Ran, Tsen2, Rasd2, Ptpn6, Rps3, Rps16, Ap3d1, Klc2, Zmym6, Slc20a1, Slc35a3, Arfgef3,
Ppp4r3b, Dis3l2, Pfkfb3, Slc39a8, Cdc14a, Mier3, Spred1, Pip5k1c, Tgfb3, Pcnp, Dhx33, Prpf19, Sugp1, Sema4b, Mat1a, Aldh1a2, Haus5, Dmxl1, Ddx47, Khsrp, Slc35d1, Eid1, Pdgfa, Vps28, Erich1,
Kcnab2, Rnf123, Gm10190, Asap1, Dync1i2, Ipp, Ciz1, Plscr3, Abcc5, Nek3, Gm20604, Osgepl1, Hcar1, Coxfa4, Prkag1, Tbpl1, Eef1g, Ssbp1, Gm10715, Ears2, Tyw1, Hspa1b, Tfb1m, Npm1, Igbp1,
Srgap1, Scg3, S100a3, Appbp2, Shisa5, Zfp68, Dvl3, Rad51c, Zfp30, Spry2, Mcf2l, Lef1, Col7a1, Yy2, Synj1, Tep1, Ubtd1, Washc3, Rab5a, Eif3g, Capn15, Nrf1, Pstpip2, Ppp3cc, Suds3,
Bambi, Hmgn3, Tns1, Cyp51, Eif3d, Srp19, Setd3, Crlf1, Clns1a, Axin1, Ift38, Cbx4, Gm28044, Cebpa, Gtf2h4, Cmip, Sh3gl1, Fhip2a, Atrnl1, Prorp, Cbx8, Irf3, Mb21d2, Cops8, Ssr2,
Kpna3, Fastkd1, Bet1, Syde1, Elovl3, Snx25, Bscl2, Rhbdd2, Zbtb6, Tent5d, Sde2, Rtn4r, Cxxc4, Carmil1, C4b, Bptf, Parva, Cdk10, Ifngr2, Parp12, Pi16, Cd55, 2010315B03Rik, Slc35b2, Snx16,
Shld1, Tmeff1, Zfp428, Serinc2, A430033K04Rik, BC016579, Gmpr, Pip4k2c, Pde12, Unkl, Ppp5c, Ccdc57, Cenpx, Mtfr1l, Lhx6, Tm9sf2, Rcan2, Mctp2, Tmem25, Kif17, Fam167a, Kazn, Glrx2, Zfp747, Xrcc1,
Tstd1, Zbtb49, Ppp1r18, D3Ertd751e, Ttc21a, Fam174b, Rad51d, Ppm1k, Crk, Rab40c, Ccdc50, Kcnn4, Cox6a1, Rasal2, Rsph9, Ptpra, Stk11, Thada, Uqcc5, Usp20, Otulinl, Chka, Ghdc, Nde1, Cep44,
Spr, Zfp384, Zpbp, Nop14, Sgsm1, Fam50a, Ptcd2, Crebl2, Rbm4, Syf2, Mat2a, Krt71, Tceanc2, Sec61a1, Dhx9, Tmem138, Tnip2, Gm5447, Rap1gds1, Cnot11, Nfkbie, Ggct, Phf20, Caly, Acad12,
Os9, Eif1, Cdca5, Nubp2, Mapk7, Cox8a, Epc2, Cdc42se1, Ppp2r2d, Entpd2, Mzt2, Isoc2a, Mplkip, Atp6v0a2, Taf1b, Ism1, Cep152, Gnl3, Inafm2, Mdp1, Atad5, Usf1, Gmeb1, Otulin, Accs,
Pdpk1, Cers2, Ppcs, Eaf1, Zmym4, Bcl2, Mfap1a, Clybl, Cfap61, Ilf2, Rnf215, Zfp998, Ttc9, Mpzl1, Sugt1, Mef2a, Hk1, Psmc4, Cfap210, Map1s, Dusp5, Mrpl12, Stim2, Pdp1, Fra10ac1,
Dhx38, Utp3, Atp6v1c1, Gins4, Hira, Commd5, Zfp819, Bcl7c, Clps, Syp, Mad1l1, Msn, Mab21l2, Uqcrq, BB014433, Kcnq4, Sirt7, Utp14a, Nfil3, Snx18, Cadps2, Pop5, Agfg2, Blzf1, Medag,
Rexo4, Krt19, Ndor1, Mrm3, Slc4a3, Tmem128, Pafah2, Cpeb1, Zfp93, Napepld, Septin6, Akt2, Rrp15, Tut7, Ccdc61, Mars1, Srf, Tomm70a, Tent2, Zkscan8, Brf2, Brd8, Cyfip2, Nog, Nup107,
Ipo5, Fcho2, Tmbim1, Zfp518a, Mtmr6, Sall4, Ggps1, Paip2b, Ostm1, Traf1, H2ac8, Gnl1, Dnaaf10, 1810062G17Rik, Mxd3, Cyth1, Wwp1, Nr2c2, Jmjd4, Wdr91, Tmem259, Reep3, Ptprn, Sorl1, Sftpa1,
Cdkl3, Mrpl52, Mlf2, Cep85, Tyms, Atf7, Fah, Arl6ip1, Dok1, Rab11fip2, Aar2, Pced1a, Mcts2, Zfp335, Actn1, 1700056E22Rik, Adgrg1, Mrps21, Pgm3, Liat1, Mettl23, Gal3st3, M1ap, Ccdc120, Dad1,
Foxa3, Ap3m2, Spg7, P3h4, Zzz3, Phax, Zfp414, F7, Tedc2, Agtpbp1, Creld1, Mrpl24, Uvssa, Kbtbd2, Krt87, Scarf2, Lbr, Thbs3, Zbtb5, D630045J12Rik, Dtnb, Ash2l, Wbp1, Nup155, Slc46a1,
E2f4, Stkld1, Adh5, Lrrc74b, Srsf5, Foxc1, Tnk2, Cutc, Psmd4, Ankrd39, Paqr7, E030030I06Rik, Smu1, Plac8, Shisa7, Nr4a1, Ddx31, Hnrnpr, Zbtb11, Tead3, Afdn, Cdon, Uxt, Mvk, Sgms1,
Ascc1, Ddit3, H1f0, Zfp866, Gm9958, Scly, Slc38a7, B2m, Slc35c1, Csnk1g2, Tppp, Ccni, Thap11, Mrps27, Cenatac, Dis3, Cttn, Mib2, Gdap2, Rpl37a, Prpf4b, Pura, Fam3c, Tfr2, Numb,
Nr1d1, Dgcr2, Kctd20, Gls, Foxred1, Gtf2h1, Limd2, Ccdc92, Kbtbd4, Prrc2c, Prelid1, Rida, Med17, Mia3, Mindy4, Itgb1bp1, Sec31a, Zfr2, Clpp, Syn1, Msmo1, Limch1, Cables1, Adgra3, Dgki,
Il18r1, Tmem219, Zdhhc2, Dzank1, Cntrl, Gabrb3, Rad50, Cklf, Ctif, Mif, Itgav, Mical2, Selenom, Pdgfra, Dync1li1, Mrps14, Sh3gl2, Tmed7, Glb1l, Scd1, Med8, Vsir, Akap10, Lmo2, Smg7,
Rtel1, Cntnap1, Edar, Fam171a1, Cplx1, Sema6a, Dhx15, Yeats4, Cast, Bag2, Wdr62, Ddx25, Kdelr2, Naa15, Mrc2, Bst2, Coa4, Iqsec1, Bclaf1, Bach2, Peg12, Zfp688, Fen1, Mast1, Il15ra,
Smyd1, Sharpin, Arfgef1, Scaf8, E2f5, Ddx42, Rab5c, Vrk2, Slc37a4, Fbxo36, Txndc9, Tmem234, Ube2e3, Cdc123, Vsig10, Eef1b2, Tusc2, Brix1, Wdr93, Zfp758, Polk, Thap7, Zgpat, Zfhx3, Agap1,
Bcl2l12, Stxbp3, Hoxc9, Gm28036, Ndufab1, Cept1, Ubtd2, Dennd1b, Dip2b, Smad7, Cep57l1, Pcna, Wdr45, Cnksr1, Raver1, Ing4, Rps4x, Mia2, Stam, Mrpl57, Rlf, Ano7, Thoc6, Msh2, Dnajc1,
Rnf181, Gusb, Rab20, Kif7, Akap8, Cenpo, Rmdn3, Senp1, Mettl2, Nceh1, Fkbp8, Arrdc3, Brme1, Fam53c, Dnajb5, Prdx5, Actr6, Acbd6, Cdh16, Ptpn4, Lama3, Apaf1, Fkbp2, Mavs, Pmm1,
Cep131, Ccdc150, Tmem167b, Fancf, G3bp2, Nosip, Pgrmc2, Zfp91, Plk4, Nsmce1, Dffb, Ints12, Mapre2, Mccc1, Ddb2, Zfp316, Kri1, Gsto2, Adipor1, Polg2, Ube2d2a, Pmvk, Slc10a7, Rpl22l1, Ube2d3,
Serpinb6a, Anapc4, Zfp12, Tfap2c, Abl2, Pxylp1, Lrrfip2, Htra1, Spint1, Msantd3, Rps21, Hdgfl2, Zfp709, Bach1, Acp7, Ddx1, Cldn4, Eif4e3, Ints5, Grk2, Cadm4, Lars1, Erg28, Atg7, Zfp354a,
Ubl5, Ikbkg, Dck, Armcx5, Ece1, Thyn1, Mllt3, Kif14, Pax2, Cnpy1, Faap20, Pde4c, Tm2d2, Acer2, Gon7, Wee1, Prpf4, Chmp6, Rtca, Cd46, Serf2, Rnf115, Foxa1, Zbtb17, Smpd3,
Stx16, Pafah1b3, Spart, Lhfpl7, Pigb, Tmem185b, Rom1, Mycbp2, Slc35f5, Them4, Ulk4, Pigo, F8a, Etnk2, Fuz, Rps5, Utp15, Armc1, Kctd10, Steap1, Cwh43, Snrpb2, Nim1k, Nedd8, Rrm2,
Zfp985, Uvrag, Mtmr12, Zswim8, Abhd13, Dpy30, Cox14, Pnma2, Ankrd22, Apip, Naa60, Shc3, Gdi2, Pigx, Rnf170, Mfap2, Hormad2, Hat1, Sema5b, Map3k5, Ska1, Spaca6, Anp32e, Ankrd44, Lemd3,
Rps17, Rnf157, Slc25a27, Sbk1, Coq3, Eps8l2, Sephs1, Usp30, Zfp821, Snrk, Sdhaf3, Rpl8, Coq6, Cdipt, Tubb5, Rapgef6, Traip, Nars1, Elmod2, Myo15b, Ppih, Agap2, Ctcf, Serpine2, Inafm1,
Nipal2, Tmem170, Vmp1, Psme4, Cherp, Tmem217, Fam234b, H1f8, Zyx, Lypla2, Grk5, Txnip, Emid1, Arhgef40, Tox2, Dhrs7b, Arfrp1, Pla2g2c, Gpi1, Ctc1, Pcsk7, Mpdu1, Hmgn1, Nup214, Lactb2,
Camkk2, Tamalin, Lrrk1, Zfp523, Ak3, Slc25a36, Mrps16, Phf21b, Rab7, Maf1, Rrp7a, Wsb2, Mroh9, Efcab14, Trim66, Kctd7, Pate2, Rpl41, Fxyd5, Timm10b, Coq5, Zfpl1, Adora2b, Dnaaf1, Acin1,
Ak9, Trp53inp2, Ccdc82, Bak1, Zfp933, Lrrfip1, Polr2c, Snx19, Cmtr1, Gamt, Poglut1, Mgat2, Ebf2, Adprs, Arid1b, Slc25a19, Spg11, Chtf8, Trmt10a, Magoh, Zfp386, Dyrk1b, Zfp119b, Abhd17c, Svs5,
Ggt1, Gm10306, Abcg2, Sgsm2, Cenpw, Mak16, Prr14l, Rdx, Tcp11, Ccdc47, Prune2, Wdr31, Sacs, Cnn2, Sgo2, Daxx, Cnnm2, Zswim4, Atad2b, Fh1, Crygn, Insl6, Sel1l3, Ss18l1, Ywhab,
Mfsd6, Terf2, Mthfr, Adcy7, Cramp1, Rdh13, Yars1, Pgrmc1, Fbxl4, Crybg1, Cebpzos, St8sia3, Ccdc43, Gm9925, Hras, Nckap1, Ccdc30, Kat5, Ripk4, Lats1, Bcl2l1, Klhl20, P4hb, Arpc5l, Sct,
Jak1, Dnaaf4, Dbnl, Wls, Atp6v0c, Ppa2, Dcaf10, Edem1, Rala, Arpc1a, Ppm1f, Gsdmd, Zfp60, Afg2a, Tubgcp3, Sall2, Or6n2, Rbm7, Hjurp, Rreb1, Tufm, Pcca, Git2, Clic1, Dpy19l4,
Rundc3a, Srsf3, Timm44, Itprid2, Atf3, Anp32a, Ltv1, Stpg2, Prob1, Cops4, AU018091, Atp5f1e, Atf6, Wdr5, Ptbp2, Tecpr1, Nfia, Paxx, Zfyve16, Ldha, Ahi1, Cd244a, Dst, Xrcc6, Trmt44,
Zmym3, Arhgap35, Itpa, Pnkd, Ireb2, Pikfyve, Epg5, Ddx55, Eif4g3, Sirt2, Zfp276, Ptgr2, Psmc1, M6pr, Ubxn7, 4930519P11Rik, Espl1, Mex3a, Speg, Map2k1, Tom1l1, Aldoc, Adam9, Plekhg1, Golph3l,
Lbp, Tmem145, Snrnp40, Gm6658, Foxb1, Tmub1, Caprin2, Cpne4, Zdhhc5, Fbh1, Ogdh, Ptprg, Mtbp, Gm14180, Cnp, Lamb1, Nck1, Dpm2, Ngrn, Cul1, Rnf113a1, Mapk4, Gm10840, Ptprk, Rnf43,
Ccdc137, Scyl1, Kctd12, Fam181a, Marcksl1, Itgb5, Cables2, Gps1, Tk1, Cuta, Zfp473, Nipbl, Skic2, Fam229b, Slc25a29, Bag1, Sltm, B4galt2, Phf13, Usf3, Gsto1, Polr3a, Nuf2, Haspin, Sf3b2,
Numa1, Prr11, Cycs, Mob2, Gm20695, Ntan1, Vapa, Wnt7b, Cox16, Alg3, Fgfr1, Mettl21a, Psd3, Tmem242, Elavl2, Glb1, Ccdc14, Uqcc2, Zfp936, Gprasp1, Zkscan3, Zscan20, Fam174c, Grcc10, B130006D01Rik,
Trappc14, Vps37c, Vpreb1a, Lifr, Tagln2, Fam241b, Ergic1, Rev1, Slc39a11, Il6st, Ttll7, Rph3al, Tmprss4, Tti1, Togaram1, Mtnd2, Baalc, Slc25a14, Gsn, Arid4b, Gm42957, Wrn, Togaram2, Fchsd1, Eef1a1,
Thap4, Chek1, Trpv1, Sorbs2, Ripk1, Donson, Cwc25, Ubl7, Zcrb1, Npm3, Mindy1, Lrrc69, Pfkp, Clasp1, Adgrg6, Tle1, Ulk1, Pex12, Uhrf1, Ammecr1, Rxfp4, Rpa1, Dock4, Pitpnc1, Aamp,
Nkiras2, Spata6l, Insig2, Rundc1, Mgrn1, Polr3c, Mier2, Elmo2, Pxmp2, Gps2, Apoc4, Csnk1a1, Gpatch1, Tubgcp6, Psph, Camsap1, Adnp, Avil, Col16a1, Ahcyl2, A830005F24Rik, Ccnt2, Slc30a1, Sec61g, Prkab2,
Mdfic, Bnip1, Zrsr2, Aplf, Hmg20a, Tle3, Gsk3a, Col6a2, Asph, Dpagt1, Ubap2, Dctn3, Tm9sf3, Rnf149, Stap2, Mrtfa, Ca7, N4bp3, Slc25a45, Eif2ak3, Ift43, Msl1, Vangl2, Gm19426, Cacng2,
Tex14, Yipf4, Gkap1, Akt1s1, Hnrnph1, Invs, Jtb, Ttc1, Cda, Edc3, Eral1, Ndfip2, Brd4, Plk3, Pmf1, Gtf2e2, Cdk5, Bcat2, Rara, Mrnip, H60c, Rbmx, Orc4, Slc16a14, Lrp3,
Pcnx4, Sart1, R3hcc1l, Ldhb, Shb, Psmb1, Fbxo34, Nab2, Atf4, Nvl, Prkar1a, Onecut1, Odad3, Mllt11, Nmnat3, Sfr1, Als2, Sdcbp, Cip2a, Pear1, Noct, Ttc8, Pgap3, Rubcn, Eif3h,
Sod2, Zfp236, Ccdc124, Fmnl1, Chchd4, Phf7, Dnmt1, Elp5, Mpg, Pex13, Smg9, P2rx3, Slc34a2, Mark2, Rbm43, Sh3bp5, Ctnna3, Flad1, Bmal1, Zfp511, Rcor3, Plgrkt, Rasl11a, Strn4, Kcnh2,
Rims2, Cfap46, Tbc1d2, Alkbh6, Zfp160, Mettl17, Tgm2, Irf2bp2, Nalf2, Smurf1, Gnai1, Zdhhc13, Eif3k, Nectin2, Rbbp8, Katnal1, Sco2, Gem, Rnf41, Anapc7, Naip2, Mast4, Mea1, Lrrc40, Nfx1,
Ino80d, Ankrd9, Ttll4, Ptdss1, Zfp292, Gm42878, Zgrf1, Trim7, Ar, Klhl42, Urgcp, Ppfibp2, Shkbp1, Il4ra, Ndfip1, Mtfr2, Cks1b, Ptgr3, Paqr4, Asb6, Trim8, Klhl31, Fbxo48, Usp2, Vhl,
Necap2, Nt5c3b, Eef1d, Alpl, Plekha2, Hmgxb3, Ctnna1, Pcyt1a, Utp18, Nup54, Golm2, Lonp1, Cox6b1, Oser1, Nsun7, Mink1, Pdcd5, Fem1b, Hadha, Akap7, Dlx4, Rnf31, Wdr70, Tmem231, Lmln,
Vps35, Mtif2, Zfp882, Prdm15, Ybx1, Insr, Surf2, Dusp3, Abhd17b, Ppp2cb, Ttc39d, Lsm1, Igsf5, Becn1, Coa7, Rpf1, Drg2, Rbx1, Pip4p1, Nol6, Angel2, Txndc17, Snx4, Synpr, Pdha1,
Psmd3, Gpank1, Egfr, Kin, Kctd9, Kbtbd7, Mpv17l2, Arpc4, Ppan, Tm4sf5, Ttc34, Robo1, Gpt2, Prpf6, Cfap300, Sec22a, Slc17a5, Lrrc8d, Btbd7, Gnb4, Crat, C1qbp, Cenph, Zfp568, Fancm,
Uchl3, Ints1, Gabbr2, Arhgap33, Slc36a1, Ciao2a, Mlh1, Zfp398, Pank3, Atp5f1d, Rgs8, Bud31, Ttc17, Irf5, Rev3l, Dnajc24, Adsl, Cwc22, Chad, Myl4, Ralb, Hmgcs1, Mms19, Slc6a7, Igsf9,
Pdcd11, Azi2, Pax5, Mcoln1, Ndufc2, Dnajc14, Mdn1, Proc, Podxl2, Naa25, Gpn1, Prkch, Polr3f, Trim65, Mapkapk3, Mapk1ip1, Ppil3, Klf7, Smarcc2, Tesmin, Dppa2, Pik3ap1, Shld2, Epb41l4a, Gm20518,
Gm10941, Rchy1, Nme1, Dcaf5, Rimkla, Arf2, Hdac1, Grk3, Zbtb37, 4930503L19Rik, Uqcrfs1, Cars2, Col27a1, Sirt3, Asl, Mrps30, Cpne1, Ogfrl1, Acy1, Osbpl9, Atg2a, Stxbp5l, Acad11, Hmgn2, Wasf2,
Tmem163, Bloc1s4, Trpc4ap, Nrg2, Ttc14, Aldh1l2, Zfp606, Rnft1, Chst14, Lxn, Zfp507, Gm26920, Mrpl39, Irx5, Sned1, Nudt1, Cttnbp2nl, Csrp2, Hnrnpk, Mamstr, Pkp1, Tepsin, Tet2, Slc25a4, Nradd,
Kbtbd3, Tmem256, Gen1, Bnip3l, Ankrd42, Hps6, Mcm6, Scgb1c1, Nfe2l1, Atg9b, Csnk1g3, Prdm2, Plec, Sh3glb1, Kctd17, Il20ra, Ckap4, Cep20, Dpep2, Cplane2, Nprl2, Rabif, Ppp2r3a, Unk, Psen1,
Misp3, Babam1, Stx6, Dek, Gpaa1, Txndc15, Iah1, Dcaf6, Slc7a5, Mnt, Ift88, Rbfa, Zfp989, Insm1, Elac1, Hs3st3b1, Mthfsd, Serpine1, Eml4, Cwc15, Gm49948, Rpl26, Cdkn2a, Usp32, Frg1,
Ttll11, 2410002F23Rik, Uap1, Camk1, Tmem176a, Dusp18, Hspa4l, Nisch, Sass6, Nmral1, Syndig1l, Tent5c, Erlin2, Pigg, Pm20d2, Sbf1, Plekhg5, Mpst, Znhit2, Prkd1, Tkt, Tmem184a, Dph5, Ptbp3, Gpx1,
Adprm, Sftpc, Esco1, Vps29, Srsf6, Per2, Cop1, Zfp451, Pfn2, Nfrkb, Zfas1, Ankmy2, Krabd3, Cox18, Sf3b1, Trim41, Adamts10, Ccm2, Cetn4, Col12a1, Fryl, Mcm3, Fbf1, Top2a, Arhgef12,
Rab27a, Gstk1, Dnaaf11, Tle6, Cfap184, Cpsf1, Rnf220, Trim71, Hibch, Ndufs8, Zfp646, Adgrg5, Has3, Rnf13, Dnttip1, Oxa1l, Ccndbp1, Wdr46, Sft2d2, Ubald1, Ube4a, Rwdd3, Nfatc2ip, Fkbp4, Cpeb2,
Cab39, Zfp661, Klf3, Vps53, Coasy, Nptn, Nip7, Snrpd3, Mycbp, Pafah1b1, Zbtb7b, Fzd4, Fbxo6, Zdhhc7, Mdh1, Abcb7, Cnot9, Lrrc28, Kif16b, Idh2, Phospho1, Hsd17b4, Spata6, Bend7, Rpgrip1l,
Dnmt3l, Kank4, Cenpn, Ndufb8, Mfsd1, Atg4b, Pop7, Rdh5, Lamp2, Dnajb2, R3hcc1, Hvcn1, Prkcsh, Cldn3, Nopchap1, Lrba, Cnot6, Ccdc38, Htra4, Katnip, Sash1, Rhob, Dmbx1, Ralgps1, Dnajc22,
Nuak1, Lman2, Ap2s1, Cd59a, Fer1l6, Bsg, Spns3, Elk4, Naca, Sumo1, Zfp566, Scn3b, Tmem129, Scx, Tamm41, Taok3, Smyd4, Zbtb40, Rbm15b, Anapc1, Csnk2a1, Eomes, Dnmt3a, Eif1ax, Myo9a,
Syt11, Usp12, Tmem212, Dusp23, Bcl6, Mcl1, Shank3, Btbd1, N4bp2l2, Gga3, Pdxp, Atp5mc2, Psmb3, Galnt10, Sack1g, Trim63, Sowahc, Ube2n, Smim10l1, Aven, Adcy6, Qtman, Cnep1r1, 2010109A12Rik, Glod4,
Amotl1, Bcl2l2, Maea, Dpp9, Ptges, Agfg1, Katna1, Gsk3b, Nans, Brap, Nudcd1, Polg, Phb1, Leng9, Fbxo21, Maff, Mri1, Tmem169, Ttc38, Fn3k, Dbp, Yes1, Samd14, Slc8b1, Rpl29,
Tmem201, Clcf1, Nup58, Plbd2, Myrf, Fbxl21, Tmem87a, Rnf111, Zfp277, Hmgcr, Chmp4c, Mettl14, Lrig1, Hes6, Myo19, Hspa12a, Pdap1, Fam111a, Cyb5d2, Ets2, Arl2, Tmem179b, Fbxo7, Acat1, Hic2,
Klhl12, Prss36, Hccs, Tmem9, Tm4sf1, Rgs10, Ecel1, Impa2, Trim23, Thbs1, Ahcyl1, Mastl, Nelfe, Gripap1, Atp2a3, Lcmt2, Zcchc17, Micall2, Cfap53, Spata1, Fahd1, U2af1, D5Ertd579e, Dipk1b, Ccl20,
Id3, Cuedc1, Atad3a, Rab36, Dcst1, Eapp, Ift57, Ofd1, Ift140, Fat4, Trim37, Cspp1, Sap30l, Vma21, Mid1, Emc10, Acss2, Nt5dc1, Cdc20, Sacm1l, Dqx1, Derl1, Dcun1d1, Slc2a1, Zfp143,
Faim2, Pus1, 4921504E06Rik, Cdk7, Abhd18, Arl10, 5730507C01Rik, Gm13278, Stradb, Dtx2, Ubxn2a, Tdp2, Tapbp, Zfp395, Smarca4, Naa20, Taf9, Ppfia3, Scarb2, Hapln2, Gxylt1, Wdr25, Zbtb1, Phb2, Tfip11,
Riok3, Adipor2, Dcaf17, Mtcl3, H2ac25, Chpf2, Pelo, Spdye4b, Pold1, Slc26a2, Mex3d, Rps25, Ptpa, Fggy, Rpl19, Rps2, Fuom, Arb2a, Rhoc, Scrt1, Tmem44, Zw10, Trip12, Fam149a, Ipo8,
Sec23a, Pex6, Stx12, Ppif, Trps1, Smad2, Ltn1, Ndufs2, Iqcc, Cfap97, AU041133, Pkia, Lamc1, Coro6, Zfp706, Btd, Bcl2a1b, Wwp2, 9130213A22Rik, Icam1, Rmc1, Thap3, Prcp, Nomo1, Herc3,
Dnase2a, Wnt11, Nt5c3, Spred2, Slc24a4, Stau2, Il33, Atox1, Zbtb8os, Rnd2, Cct3, Ppil2, Cnbd2, Cyp1b1, Usp31, Amdhd1, Fam120a, Cd320, Adam15, Coro7, Fto, Ccdc32, Zbed6, Cacnb4, Gas2l3,
Eif4b, Sack1d, Cep290, Tomm40, Ilf3, Bcor, Tmem68, Socs5, Usp14, Cdc27, Zzef1, Katnb1, Smim8, Sat1, Rabgef1, Ccnh, Washc1, Lins1, Pgbd1, Rhbdd3, Vma12, Itgb3, Mllt6, Cyp46a1, Ankrd24,
Lyn, Polq, Klhdc8b, Itm2c, Akr1b1, Asxl2, Ipmk, Hr, Emc3, Arhgap21, Wbp11, Ap1g2, Iqgap1, Cep68, Calm1, Nit1, Acp1, Ndufs7, Kirrel1, Snip1, Dtwd1, Ddhd2, Furin, Il19, Prmt9,
Dzip3, Dtymk, Pter, Tbc1d10b, Lig1, Thoc1, Rbm5, Rhot2, Rhbg, Emg1, Zfp408, Pgam1, Runx3, Uba1, Mbtps2, Lrrc15, Fam110c, Ddt, Prkacb, Tiparp, Pmm2, Tigar, Lrch4, Hoxb5, Setd1b,
Carf, Gpd1, Ccdc126, Them6, Cep192, Dnajb1, Helq, Mcm4, Fam149b, Bet1l, Dus3l, Trappc4, Kcnk2, Fibcd1, Otub1, Mief1, Elp6, Brd7, Gadd45b, Rgs9, Trpm5, Sypl1, Tirap, Epn1, Fancb,
Taf1d, Ift22, Zfp988, Cdyl, Ip6k2, Kti12, Hap1, Nudt9, Eif3m, Zmpste24, Ccnb1, Gsap, Cdc20b, Snrnp25, Cd82, Fus, Fzd7, Vcpip1, Capza1, Zwint, Srsf11, Snx27, Mogs, Atg16l1, Eif2b4,
Baz1a, Eif5b, Ccdc158, Nos3, Pebp1, Chga, Pot1a, Fbxl12, Septin7, Snx15, Luc7l2, Gpx4, Twf2, Ramacl, Lyl1, Atat1, Krt18, Cdc42ep4, Rnf14, Klhl10, Lmbrd1, Mlkl, Atp1a1, Hrct1, Birc2,
Dcun1d5, Zkscan6, Arhgef4, Sugct, Ubr5, Lrriq3, Nfe2l2, Ubox5, Trp53bp2, Exoc2, Gm5627, Klk10, Nit2, Srrm1, Nudt6, Sptbn1, Shq1, Nlgn2, Hoxc11, Lin54, Tpk1, Yju2, Slc50a1, Eif4ebp2, Dusp14,
Myl12b, Pkig, Chrd, Mob1a, Gmfg, U2af1l4, Prss40, Bloc1s6, Ric8b, Ptpn11, Espn, Gstm7, Map3k14, Phip, Brat1, Eif4a2, Opa3, Amn1, Sra1, Cbln1, Sema3c, Gdpd3, Tfb2m, Cyb561d1, Ftsj1,
Tmem63b, Mbp, Kcnk3, Zfp592, Mtf1, Sh3yl1, Iqcg, Tmem167, Gan, Enpp5, Txndc12, Pten, Mrpl13, Glt28d2, Zfp655, 3110001I22Rik, Mycn, Rbm15, Klf10, Dennd5a, Irx2, Tmem154, Tor1aip1, Ddx49, Ift20,
Acacb, Hyal2, Sirt4, Xkr5, Ccdc122, Frmd4a, Cyb5a, Adcy3, Clu, Marchf4, Rad23b, Nxph4, Cdpf1, Aldh1a1, Bzw1, Dram1, Hk2, Gtf2a1, Ptrh2, 1700001J03Rik, Ubr4, Eps15l1, Emc9, Slc35a1, Vdac2,
Pxn, Slc35g1, Ece2, Tab3, 4933406P04Rik, Ap4e1, Rraga, Sec16a, Peli1, Amz1, Gpr160, Vasp, Egln1, Ythdf3, Vps35l, Smarcc1, Gas7, Ppm1l, Nup153, Adrb2, Fgd4, Arhgap19, Agbl5, Gtf2h5, Golim4,
Pdcd4, Dcxr, Ak1, Cenpc1, Pecr, Spcs1, Rnf38, Palb2, Ccdc9b, Mks1, Barhl2, Enkd1, Coa6, Orai2, Grpel2, Ppat, Rhbdd1, Dhx16, Reps2, Elp1, S100a10, Rnf216, Dnajc28, Cbarp, Ccdc92b,
Rimklb, Psmd7, Tcf24, Ift46, Dynlt2b, Dazap2, Hnrnpab, Zfyve21, Atg9a, Sack1h, Myadm, Nid2, Cebpg, Ogg1, Mme, Cdc42bpa, Nr2e3, Dock3, Atmin, Zfp420, Atxn3, Acot7, Ccne1, 2610021A01Rik, Ttc39a,
Meiob, Prrt1b, Klhl3, Dock1, Phf1, Rasa3, Vps54, Trmt2a, Iba57, Cep72, Washc5, Tspan17, Zscan21, Rasa2, Cpap, Srebf1, Arrb2, Cobll1, Sin3b, Golga3, Tmem127, Xkr6, Gpr107, Foxp4, Etv6,
Eif1a, Ptbp1, Siah1b, Wdr74, Clcn3, Tnfsfm13, Qtgal, Elf2, Camkmt, Faah, Ptp4a1, Copb2, Ltbp2, Ufsp2, Zfp560, Jph4, Nlk, Sfrp2, Ttc3, Larp1, Serinc3, Lix1l, Msi2, Mapk8ip3, Tcea1,
Ampd2, Tuft1, Xpnpep1, Bpifb5, Gfm2, B430218F22Rik, Dbndd2, Arhgap24, Rdh10, Taf15, Snrnp48, Wdr35, Pacrg, Lonp2, Lmf1, Pole3, Spata33, Rtf2, Rabgap1, Pbx3, Grtp1, Grem1, Otud7b, Zfp607b, Marchf3,
Aldh2, Gbp7, Sap30, Baz1b, Rfc4, Flrt3, Slc35a4, Fbxo25, Srsf10, Wnt8a, Marchf8, Sec22b, Mrpl15, Arhgap26, Hectd4, Patz1, Cav2, Kcnc1, Morn2, Cep135, Kifc1, Wwc2, Plekhb1, Sdcbp2, Ptk2,
Mterf3, Srr, Gm28308, Gmpr2, Bcas2, Cldn10, Slc7a7, Rcc1, Chtop, Actl6a, Pcid2, Tmed2, Gabpb2, Mafk, H6pd, Csf1, Nop2, Slc25a28, Hip1, Dhx32, Ric1, Ngdn, Zfp3, Coro1b, Ccnd3,
Macroh2a1, Mrtfb, Tmem87b, Tmem109, Btrc, Lpcat4, Aatf, Trnt1, Efhb, Rgl2, Snx17, Zfyve26, Abhd16a, Hook3, Gnpnat1, Mettl15, Rpl24, Dr1, Sclt1, Pnrc1, Fam221a, Shprh, Arpc1b, Msrb3, Fndc3b,
Crem, Meis1, Micos10, Edn3, Wwox, Ing1, Pfdn1, Ubn1, Adgrb1, Mcidas, Rasgrp2, Sarnp, Prss16, Zscan29, Erich2, Abhd8, Fam53a, Polr1has, Lrrc2, Ano10, Cfap20, Igf2bp2, Ccdc171, Tlcd3a, Pak2,
Gm29094, Grhpr, Ripk2, Tnfrsf12a, Cpsf6, Rnf26, Casc3, Ptprm, Gcat, G0s2, Sgk3, Slc35h1, Plxdc1, Helb, Eif4e, Med18, Apba1, Apoe, Tmem135, Pigt, Hsdl2, Padi2, Anapc5, Psmd1, Eef1akmt4,
Senp2, Pcnx3, Usp37, Pithd1, Zfp830, Wdr36, Snap29, Plekhf2, Eif2d, P3h1, Gas2, Wdhd1, Ccdc174, Smim14, Zfp322a, Rfc5, Mphosph6, Cp, Hdhd2, Pcolce, Sepsecs, Cyb561d2, Sdhb, Zfp318, Stat5a,
Med13, Ell, Ptrhd1, Mrpl9, Vipr1, Cfap58, Hsd17b14, Kctd13, Rbl2, Slc39a14, Clta, Pabir2, Cyth3, Uba52, Ctdsp1, Arl6ip4, Rad51, Chac1, Lztr1, Otud7a, Pih1d2, Rab1a, Gtpbp1, Drc3, Cep128,
Zscan12, Sesn1, Lrrc4, Wdr12, Lefty1, Yipf5, Lonrf3, Ankrd13a, Fbxl9, B230307C23Rik, Arhgef1, Vash2, Psmd14, Scamp1, Kctd11, Tmem115, Atad2, Acp2, P4htm, Stxbp2, N4bp2, Tm7sf3, Spmap2l, Rela, Cul2

Transcription factor: Etv5 (ets variant 5)
